Gene set: GOCC_U12_TYPE_SPLICEOSOMAL_COMPLEX
Species: Homo sapiens
Database: MSigDB 2026.2.Hs, GO cellular component
Description: U12-type spliceosomal complex
Exact source: GO:0005689

Members (62):
ARMC7, BUD13, CDC5L, CENATAC, CRIPT, CRNKL1, CWC15, CWC22, CWC27, DDX23, DHX15, DHX16, EFTUD2, GPKOW, LSM7, PDCD7, PHF5A, PLRG1, PPIL2, PRP4K, PRPF3, PRPF31, PRPF4, PRPF6, PRPF8,
RBM41, RBM48, RBMX2, RNF113A, RNPC3, SART1, SCNM1, SF3B1, SF3B2, SF3B3, SF3B4, SF3B5, SF3B6, SNIP1, SNRNP200, SNRNP25, SNRNP35, SNRNP40, SNRNP48, SNRPB, SNRPD1, SNRPD2, SNRPD3, SNRPE, SNRPF,
SNRPG, SNRPGP15, SNU13, SNW1, SRRM1, SRRM2, TXNL4B, USP39, YBX1, ZCRB1, ZMAT5, ZRSR2
